Glypican 2 network
Rattus norvegicus, NCI-Nature Pathway Interaction Database, Enrichment Map gene sets

Note: members projected from human orthologs

Genes (2):
- Gpc2 (glypican 2)
- Mdk (midkine)
